# response to arsenic-containing substance (GO:0046685)

Organism: Mus musculus
Source: miEAA, GO Annotations indirect mature

microRNAs (14):
mmu-miR-425-5p, mmu-miR-1897-5p, mmu-miR-5130, mmu-miR-28b, mmu-miR-876-5p, mmu-miR-9-5p, mmu-miR-1199-5p, mmu-miR-362-5p, mmu-miR-30e-5p, mmu-miR-3057-5p, mmu-miR-34b-5p, mmu-miR-28c, mmu-miR-129-5p, mmu-miR-15a-5p
